Organism: Gallus gallus
Source: Gene Ontology annotations
Aspect: biological process
Evidence codes: IEA electronic annotation; ISS sequence or structural similarity

Genes annotated directly (2):
- MYO9A (myosin IXA): involved in, IEA
- MOV10 (Mov10 RISC complex RNA helicase): involved in, ISS

Further genes annotated to more specific terms (2):
MAP3K13, FZD4

GO term: regulation of neuron projection arborization
Any process that modulates the frequency, rate or extent of the process in which the anatomical structures of a neuron projection are generated and organized into branches.
Identifier: GO:0150011
Synonyms: regulation of neurite arborization; regulation of neurite branching; regulation of neuron projection branching
Parent terms: is a regulation of cell morphogenesis; is a regulation of cell projection organization
Regulates: regulates neuron projection arborization
Child terms with annotated genes: positive regulation of neuron projection arborization (2)
